# cerebellar ataxia type 42

Organism: Homo sapiens
Source: Alliance of Genome Resources disease annotations
Evidence codes: IAGP association of genotype and phenotype; IEA electronic annotation

An autosomal dominant cerebellar ataxia characterized by gait instability, dysarthria, nystagmus, and saccadic pursuits with variable age of onset and severity and slow progression that has material basis in heterozygous mutation of the CACNA1G gene on chromosome 17q21.

Associated genes (1):
- CACNA1G (calcium voltage-gated channel subunit alpha1 G): implicated, IAGP | implicated via orthology, IEA based on Cacna1g (Mmu)

Identifier: DOID:0111742
Synonyms: CACNA1G-RELATED DISORDERS; SCA42; spinocerebellar ataxia 42; SPINOCEREBELLAR ATAXIA TYPE 42
Parent terms: is a autosomal dominant cerebellar ataxia
